# glutathione peroxidase activity

Organism: Candidozyma auris
Source: Gene Ontology annotations
Aspect: molecular function
Evidence codes: IEA electronic annotation

Catalysis of the reaction: 2 glutathione + H2O2 = oxidized glutathione + 2 H2O.

Genes annotated directly: enables, IEA (5):
CJI97_002475, B9J08_001814, B9J08_002001, CJI97_003516, B9J08_004518

Identifier: GO:0004602
Parent terms: is a peroxidase activity
